NR2F1 (nuclear receptor subfamily 2 group F member 1)
Homo sapiens, ChEA3, GTEx co-expression library

Content: the 300 genes whose expression follows the factor's most closely across GTEx samples

Co-expressed genes (300):
NR2F1-AS1, NLGN2, B4GALNT4, GPR173, NKIRAS2, CNRIP1, RNF215, EFL1, ROBO3, KIAA2013, MMADHC, TOX4, NAT14, TMOD2, RGL1, ZNF334, RPF1, CACNB3, CHRAC1, ZC3H7B, DTX3, NAV3, MAPK11, KNDC1, GATD1,
NDP, SULT1C4, SPTBN1, PRKCA, AGAP3, MFSD11, GABBR1, STYX, NRSN2, GSTM5, OPHN1, MAPK10, GDI1, FMN2, MIF4GD, DDX19B, CLIP3, NRXN1, TMEM9, ZNF582-DT, MGME1, PTPRS, MAP3K12, BICD1, LRFN5,
SCRN1, ZFP90, HCG23, TMEM132A, GOLM2, FXYD6, TAFA5, LSAMP, NTM, UFD1, DENND6B, ATG10, NLGN4X, PRELID3A, SLC27A1, DPYSL2, SALL2, SORCS2, EIF1AD, GPSM1, PCYT1A, PRRT1, ZW10, SMAP1, MEGF8,
CNOT11, NPDC1, PYROXD1, WASF3, TDRP, CEP290, TSPOAP1, TMEM221, SLAIN2, MAN1C1, MRM3, CRMP1, FAM171A2, C6orf47, CASC15, SOX12, GPRASP1, CTDP1, JAKMIP2, FLAD1, CADM3, BBS1, POU6F1, MYCBP, BEX3,
ZNF177, CHST10, IGIP, CNTN1, TVP23A, CDH10, ATXN2, TUB, TSG101, ST8SIA1, NLGN3, CNN3, DAP3, PURG, BRD3OS, CLCN6, TMEM98, DIAPH1, PRICKLE3, KCNA2, ZIM2-AS1, SGCE, CDYL, ZNF471, FASTKD4,
WAPL, ABT1, COP1, GPR162, TMEM102, CACNA1G-AS1, KARS1, NUP88, HSPA12A, FAF1, FBXO44, ZDHHC17, ANKRD13B, KCNMB4, TYRO3, DHX8, ZC3H12B, SPTAN1, ARL3, CHD3, PALM, KDM7A, TRPM3, DZIP1, TMEM121,
RBM4B, MOSMO, CROCCP3, APBB1, SNW1, MGAT3, EHMT2, METAP1, TSPYL3, STMN3, RTCB, MAPK8IP2, APC2, NFASC, SEMA4F, PRNP, TLCD5, PSMD13, CLSTN1, ATN1, KDM7A-DT, ARB2A, CDK9, NTNG1, SPRTN,
UBAC2, BRMS1, PTPRA, COMMD1, LYPLA1, CPT1C, KAT2A, MLX, SLITRK5, ZNF587B, FARS2, CADM4, MELTF-AS1, DYNC1LI1, ARMCX4, CACNG7, NINL, ATP1B2, BEGAIN, MATCAP1, PPP5D1P, PRRT2, CNTNAP1, SDC3, ATAT1,
ADGRB3, GPN1, PRPF18, SPPL2A, DDX28, C14orf132, NDRG2, DOCK4, KCTD6, TBC1D9B, GNG5, MKRN7P, MAPKAPK5, IQSEC3, CACNA1G, ARHGAP21, TMEM240, VTI1A, TMEM186, DNAL1, ANO4, NOVA2, TBC1D22A, CADM2, SPIN1,
KIDINS220, NCAM2, ARHGEF26-AS1, PON2, NOA1, NRCAM, EEFSEC, GPRASP2, PTN, TRMT2B, PCDHA2, LRP3, RHBDL1, AP2M1, TMEM131, USP11, HACD3, ZSCAN26, YPEL4, PAFAH1B2, TMEM94, BAIAP2-DT, ABI2, ADD3, RRP36,
HHIPL1, CPLANE1, SYNGR1, FAM66C, TUBG2, ANKRD65, SLC35A4, ATG4D, DCTN5, SNAP29, POGZ, ASTN1, ABHD14A, GPR37L1, TIMM29, VAMP2, TYW2, NYAP1, NSMCE2, TRO, CORO2B, PREP, RUNDC3B, PLEKHF2, CCDC184,
CHMP6, NRN1, SPTBN4, ST6GALNAC6, ARHGAP44, BMPR1B, SEPTIN3, MINDY2, SAMD14, BEND6, CA11, IGSF21, STK40, SRGAP3, PSMG3-AS1, MORN4, TFIP11, ASIC1, SLC25A27, ADGRL1, PPP6C, PCDHGC3, FAM168A, ZNF37BP, METTL23
